# GOBP_REGULATION_OF_NEUTROPHIL_MEDIATED_CYTOTOXICITY

Organism: Mus musculus
Source: MSigDB 2026.2.Mm, GO biological process

regulation of neutrophil mediated cytotoxicity

Members (7):
- Cxcl5 (C-X-C motif chemokine ligand 5)
- Dnase1l3 (deoxyribonuclease 1-like 3)
- Pomc (pro-opiomelanocortin-alpha)
- Dnase1 (deoxyribonuclease I)
- Sell (selectin, lymphocyte)
- F2rl1 (F2R like trypsin receptor 1)
- Arg1 (arginase, liver)

Exact source: GO:0070948
